Organism: Homo sapiens
Source: Enrichr library Rare Diseases GeneRIF ARCHS4 Predictions
Set type: genes associated with a disease
Resource: https://www.ncbi.nlm.nih.gov/gene/about-generif

Genes (199):
CAPNS1, ANKRD52, ISY1-RAB43, PLEKHM2, CNOT12, ZDHHC5, GNS, SKI, PDLIM5, LAMC1, ESYT2, APLP2, PALM2AKAP2, ATP2A2, SPTBN1, KLF9, ANKRD1, PPP1R12C, CDC50A, SLC6A6, OGDH, CHMP4B, PPTC7, MFN2, NEK7,
PPP1R12B, HEG1, NOP9, IL6ST, SNX18, SIRPA, KDM5C, TIMP2, LRP10, MAFK, RAPGEF1, SP1, SETD7, PFKFB3, TM9SF3, LAMB2, CDC42BPB, DLST, ARHGAP31, FNDC3B, BLTP2, TRAPPC10, ACSL1, DNM2, ADAM9,
GPR107, ANXA11, TNIP1, PLN, TRIO, OGFRL1, LAMA2, ADCY6, BACH1, TBC1D2B, CAST, TRIM25, ELF4, KDM2A, NIBAN1, MAPKAPK2, TGFBR2, RAD23B, WDFY3, ARHGEF12, EPAS1, CTDSP2, LAMP1, MYO1C, CEBPB,
ARHGAP35, NUCB1, ARHGEF2, TFE3, FOSL2, IL13RA1, STAT3, TLN1, USP12, SUPT6H, JCAD, SBNO2, H6PD, PCNX1, EHBP1L1, MED13L, KHNYN, PACSIN2, SH3PXD2A, TSPAN9, RNF169, SDF4, HSPB7, POPDC2, UBR4,
ANO6, SEC16A, NOTCH2, FAM168B, MCL1, PLXNB2, SAMD4A, WDTC1, RAB5B, TRIP10, DENND5A, STRN, ACTN1, MPRIP, NIBAN2, INPPL1, PRKACA, WDR26, ATXN7L3, WDR1, AFF4, RHOQ, SLK, SLC12A4, ATP13A3,
FBRS, MYH9, WNK1, PXDC1, TMBIM1, FLNA, CPD, VPS13D, FURIN, ZFP91, ECE1, PURB, STK40, RXRA, SH3BP5L, TANC1, FLII, TMEM63B, SEC61A1, SLC41A1, ARFGEF2, SPSB1, ARHGEF11, TEP1, MGAT1,
NCOR2, SVIL, IGF2R, ADD1, KCTD12, UPF1, AC013461.1, ITGAV, AHNAK, RAB35, HUWE1, TAOK2, TPCN1, RALGAPB, KIF1C, MACF1, DVL3, TNS3, ATP2B4, MICAL2, SNX33, MYOF, TRIP12, FAM120A, KIF13A,
ATRN, MAP4, NFE2L1, MYO9B, ZSWIM8, UBE2H, CTNND1, B4GALT5, MINK1, HDLBP, GBF1, CHPF2, TMEM127, NDST1, GASK1B, PBX2, SNX9, LASP1, TNS1, PPARD, HIPK3, LRP1, PICALM, TGOLN2

Gene list: Pulmonary valve stenosis
